Meckel syndrome type 1
Homo sapiens, Enrichr library DisGeNET

Set type: genes associated with a disease
Resource: https://www.disgenet.org

Genes (32):
- MKS1 (MKS transition zone complex subunit 1)
- IL6 (interleukin 6)
- CC2D2A (coiled-coil and C2 domain containing 2A)
- B9D2 (B9 domain containing 2)
- B9D1 (B9 domain containing 1)
- TMEM67 (transmembrane protein 67)
- TMEM107 (transmembrane protein 107)
- JBS (Jacobsen syndrome)
- RPGRIP1L (RPGRIP1 like)
- TMEM231 (transmembrane protein 231)
- TCTN1 (tectonic family member 1)
- TMEM216 (transmembrane protein 216)
- SHH (sonic hedgehog signaling molecule)
- TRIM37 (tripartite motif containing 37)
- UMOD (uromodulin)
- ARL13A (ARF like GTPase 13A)
- IGF1 (insulin like growth factor 1)
- NFKB1 (nuclear factor kappa B subunit 1)
- DNAH8 (dynein axonemal heavy chain 8)
- FLNA (filamin A)
- CEP290 (centrosomal protein 290)
- INVS (inversin)
- MTOR (mechanistic target of rapamycin kinase)
- NPHP1 (nephrocystin 1)
- MKKS (MKKS centrosomal shuttling protein)
- TCTN2 (tectonic family member 2)
- CSPP1 (centrosome and spindle pole associated protein 1)
- RPGRIP1 (RPGR interacting protein 1)
- CNTLN (centlein)
- DVL1 (dishevelled segment polarity protein 1)
- ALDH1A3 (aldehyde dehydrogenase 1 family member A3)
- INPP5E (inositol polyphosphate-5-phosphatase E)
